zap-70-protein-tyrosine-kinase
Homo sapiens, Harmonizome dataset Phosphosite Textmining Biological Term Annotations

Set type: biological term
Association: protein-biological term associations by occurrence of biological term in abstracts of publications describing phosphosite on protein
Measurement: association by text-mining

Genes (25):
MAPK14 CBL CRKL LAT LCK PTK2B CTLA4 DGKA GAB2 LCP2 PLCG1 AKT1 LYN MAPK8 DUSP3 MAPK1 MAPK3 DBNL CD247 RAF1 SYK ZAP70 SHC1 NFKBIA CBLB
